Disease: dilated cardiomyopathy 1A
Species: Rattus norvegicus
Database: Rat Genome Database disease ontology annotations
Description: A dilated cardiomyopathy that has material basis in mutation in the LMNA gene on chromosome 1q21.
Identifier: DOID:0110425
Synonyms: CDCD1; CMD1A; dilated cardiomyopathy, LMNA; dilated cardiomyopathy with conduction defect 1; familial dilated cardiomyopathy with conduction defect due to LMNA mutation
Parent terms: is a autosomal dominant disease; is a dilated cardiomyopathy; is a Laminopathies
Evidence codes: ISO sequence orthology; ISS sequence or structural similarity

Genes annotated directly (22):
- Bag3 (BAG cochaperone 3): ISO from ClinVar PMID:21353195
- Unc45b (unc-45 myosin chaperone B): ISO from ClinVar PMID:25741868
- Mybpc3 (myosin binding protein C3): ISO from ClinVar PMID:17560888
- Dsg2 (desmoglein 2): ISO from ClinVar PMID:25741868
- Nexn (nexilin (F actin binding protein)): ISO from ClinVar PMID:25741868
- Lmna (lamin A/C): ISO from OMIM; ISO from ClinVar PMID:10080180; ISO from ClinVar PMID:27896284; 2 more
- Lpl (lipoprotein lipase): ISO from ClinVar PMID:28492532
- Dmd (dystrophin): ISO from ClinVar PMID:25741868
- Tmpo (thymopoietin): ISO from ClinVar PMID:23861362
- Dsp (desmoplakin): ISO from ClinVar PMID:20716751
- Myh7 (myosin heavy chain 7): ISO from ClinVar PMID:24033266
- Emd (emerin): ISO from ClinVar PMID:25741868
- Dsc2 (desmocollin 2): ISO from ClinVar PMID:16199547
- Scn5a (sodium voltage-gated channel alpha subunit 5): ISO from ClinVar PMID:25741868
- Myh6 (myosin heavy chain 6): ISO from ClinVar PMID:24033266
- Actn2 (actinin alpha 2): ISO from ClinVar PMID:25741868
- Mypn (myopalladin): ISO from ClinVar PMID:25741868
- Flnc (filamin C): ISO from ClinVar PMID:25741868
- Ttn (titin): ISO from ClinVar PMID:17576681; ISO from ClinVar PMID:23975875
- Rbm20 (RNA binding motif protein 20): ISO from ClinVar PMID:19712804
- Tafazzin (tafazzin, phospholipid-lysophospholipid transacylase): ISO from ClinVar PMID:25741868
- Dot1l (DOT1 like histone lysine methyltransferase): ISS from MouseDO

Genes annotated directly: ISO from ClinVar (5):
Asic2, Nfatc2, Rapgef5, Sema3e, Syne1
